Organism: Homo sapiens
Source: miEAA, NPInter mature

microRNAs (47):
- hsa-miR-10b-3p
- hsa-miR-1226-3p
- hsa-miR-128-3p
- hsa-miR-1302
- hsa-miR-137-3p
- hsa-miR-149-3p
- hsa-miR-1827
- hsa-miR-1910-5p
- hsa-miR-1913
- hsa-miR-216a-3p
- hsa-miR-223-3p
- hsa-miR-24-2-5p
- hsa-miR-25-3p
- hsa-miR-301a-3p
- hsa-miR-301b-3p
- hsa-miR-30a-3p
- hsa-miR-30b-3p
- hsa-miR-30c-1-3p
- hsa-miR-30d-3p
- hsa-miR-30e-3p
- hsa-miR-3146
- hsa-miR-32-3p
- hsa-miR-323a-3p
- hsa-miR-324-3p
- hsa-miR-330-3p
- hsa-miR-363-3p
- hsa-miR-367-3p
- hsa-miR-3681-3p
- hsa-miR-379-3p
- hsa-miR-4284
- hsa-miR-4316
- hsa-miR-4330
- hsa-miR-450b-3p
- hsa-miR-454-3p
- hsa-miR-491-3p
- hsa-miR-508-3p
- hsa-miR-520f-3p
- hsa-miR-542-3p
- hsa-miR-583
- hsa-miR-589-3p
- hsa-miR-615-3p
- hsa-miR-660-5p
- hsa-miR-760
- hsa-miR-769-3p
- hsa-miR-92a-1-5p
- hsa-miR-92b-3p
- hsa-miR-96-3p

microRNA set: LMBR1L
